GO term: negative regulation of oxidative phosphorylation
Species: Danio rerio
Database: Gene Ontology annotations
Description: Any process that decreases the frequency, rate or extent of the chemical reactions and pathways resulting in the phosphorylation of ADP to ATP that accompanies the oxidation of a metabolite through the operation of the respiratory chain. Oxidation of compounds establishes a proton gradient across the membrane, providing the energy for ATP synthesis.
Identifier: GO:0090324
Parent terms: is a regulation of oxidative phosphorylation; is a negative regulation of cellular respiration
Regulates: negatively regulates oxidative phosphorylation
Aspect: biological process
Evidence codes: IEA electronic annotation

Genes annotated directly (2):
- lyrm5a (LYR motif containing 5a): involved in, IEA
- lyrm5b (LYR motif containing 5b): involved in, IEA
